# lyase activity

Organism: Xenopus laevis
Source: Gene Ontology annotations
Aspect: molecular function
Evidence codes: IEA electronic annotation

Catalysis of the cleavage of C-C, C-O, C-N and other bonds by other means than by hydrolysis or oxidation, or conversely adding a group to a double bond. They differ from other enzymes in that two substrates are involved in one reaction direction, but only one in the other direction. When acting on the single substrate, a molecule is eliminated and this generates either a new double bond or a new ring.

Genes annotated directly: enables, IEA (9):
- acod1.L (aconitate decarboxylase 1 L homeolog)
- acod1lb.L (aconitate decarboxylase 1 like gene b L homeolog)
- dera.S (deoxyribose-phosphate aldolase (putative) S homeolog)
- hoga1.L (4-hydroxy-2-oxoglutarate aldolase 1 L homeolog)
- npl.L (N-acetylneuraminate pyruvate lyase (dihydrodipicolinate synthase) L homeolog)
- npl.S (N-acetylneuraminate pyruvate lyase (dihydrodipicolinate synthase) S homeolog)
- tha1.L (threonine aldolase 1 L homeolog)
- tsen2.L (tRNA splicing endonuclease subunit 2 L homeolog)
- tsen34.L (tRNA splicing endonuclease subunit 34 L homeolog)

Further genes annotated to more specific terms (174):
hccs.S ftcd.L fech.L ehhadh.S rps3.L cth.L adcy6.S ggcx.L urad.L naxd.L srr.L hadha.L cenpv.L tbxas1.L adcy3.L ca2.L pts.S pts.L echdc1.L azin2.S eno1.S cbs.S urod.L neil3.L etnppl.S
etnppl.L pck1.L ogg1.L polb.S fahd1.L ca13.L pck2.S hacd4.L dglucy.L adcy4.L glo1.L alkbh1.L hacl1.L amd1.S aco2.L ggact.L sds.S kyat1.L adsl.L ca14.S aldob.S aldoa.L uros.L pam.L hadha.S
hal.2.L eno3.L pcbd1.L urod.S xrcc5.L adcy9.L kyat3.L hmgcll1.L adcy6.L mvd.L pisd.S hacd3.L odc1.S mgst3.L clybl.L npr1.L hacd3.S sdsl.S phr.L gad1.L gad1.2.S ca1.L dcph1.L npr1.S uros.S
ddt.L amd1.L uxs1.L hacd1.L odc1.L mocs1.L eno1.L kyat3.S hacd2.S hsd17b4.L sgpl1.L enosf1.S glo1.S ca8.S rps3.S cbs.L adcy5.S alad.L gucy2c.L asl.L pdxdc1.L naxd.S gad1.S alad.S gad1.2.L
XB5796436.L uroc1.L hal.2.S umps.L aldoa.S hal.L ca2.S XB5797209.S hmgcl.S ca7.S gucy2d.S ca12.L tpi1.L acmsd.L scly.L XB5797209.L chac1.L ddc.L uxs1.S pisdl.L apip.L pcbd2.L ca4.2.L cry-dash.L aco2.S
ca8.L ddt.S adcy8.L ca6.L mgst3.S ptgis.L coq4.L aco1.L gucy1a2.S gucy1b1.S ca5a.L sds.L npr2.L pcbd1.S csad.L eno4.L adcy7.L tkfc.S pam.S aldob.L hmces.L apip.S tyw1.S ca4.S gmds.L
fasn.L tgds.S tpi1.S hacd1.S echs1.L fech.S ca3.L adcy1.L neil2.L hccs.L adcy8.S bkgd.L aldoc.L rnaset2.L chac2.S pck2.L ca7.L auh.S mlycd.S gmds.S l3hypdh.L cenpv.S pisd.L pck1.S

Identifier: GO:0016829
Parent terms: is a catalytic activity
Child terms with annotated genes: protoporphyrin ferrochelatase activity (2); carbon-carbon lyase activity (56); carbon-oxygen lyase activity (73); carbon-nitrogen lyase activity (15); carbon-sulfur lyase activity (14); phosphorus-oxygen lyase activity (22); protein-DNA covalent cross-linking activity (1)
